# somite (part 2 of 5)

Organism: Danio rerio
Source: Alliance of Genome Resources curated wild-type expression
Aspect: zebrafish anatomy

Undifferentiated mesodermal components of early trunk or tail segments or metameres, derived from paraxial mesoderm; forms myotomes, sclerotomes and perhaps dermatomes.

Genes expressed here, continued:
- btg1: (Pharyngula:Prim-5, RNA in situ); (Segmentation:26+ somites, RNA in situ); 1 more
- epas1b: (Hatching:Pec-fin, RNA in situ) PMID:16997637; (Pharyngula:Prim-15, RNA in situ) PMID:16997637; 3 more
- surf4l: (Pharyngula:Prim-5, RNA in situ); (Segmentation:26+ somites, RNA in situ); 1 more
- fthl27: (Segmentation:10-13 somites, RNA in situ); (Segmentation:1-4 somites, RNA in situ); 1 more
- robo3: (Segmentation:14-19 somites, RNA in situ) PMID:16129585; (Segmentation:14-19 somites, RNA in situ); 7 more
- cyp4t8: (Segmentation:14-19 somites, RNA in situ)
- msrb1a: (Pharyngula:Prim-5, RNA in situ); (Segmentation:26+ somites, RNA in situ); 1 more
- agtpbp1: (Segmentation:20-25 somites, RNA in situ) PMID:24743595
- im:6908257: (Segmentation:14-19 somites, RNA in situ)
- sh3gl1b: (Segmentation:14-19 somites, RNA in situ)
- wu:fb82f03: (Pharyngula:Prim-5, RNA in situ); (Segmentation:20-25 somites, RNA in situ)
- enah: (Segmentation:14-19 somites, RNA in situ)
- ptger4b: (Segmentation:10-13 somites, RNA in situ) PMID:34549801; (Pharyngula:Prim-5, RNA in situ) PMID:34549801; 1 more
- trmt2a: (Segmentation:14-19 somites, RNA in situ)
- id:ibd2187: (Pharyngula:Prim-5, RNA in situ); (Segmentation:14-19 somites, RNA in situ)
- her12: (Segmentation:14-19 somites, RNA in situ)
- wnt11: (Segmentation:14-19 somites, RNA in situ) PMID:16120642; (Pharyngula:Prim-5, RNA in situ) PMID:15630025
- lurap1: (Pharyngula:Prim-5, RNA in situ) PMID:27824130
- aldoab: (Segmentation:20-25 somites, RNA in situ); (Pharyngula:Prim-5, RNA in situ); 4 more
- gmnn: (Segmentation:14-19 somites, RNA in situ) PMID:19307597; (Segmentation:14-19 somites, RNA in situ)
- asph (aspartate beta-hydroxylase): (Segmentation:10-13 somites, RNA in situ); (Segmentation:5-9 somites, RNA in situ); 2 more
- fxr2: (Segmentation:14-19 somites, RNA in situ); (Segmentation:5-9 somites, RNA in situ); 1 more
- anxa6: (Segmentation:14-19 somites, RNA in situ)
- notch2: (Segmentation:10-13 somites, RNA in situ); (Segmentation:10-13 somites, RNA in situ) PMID:15766754; 12 more
- nxn: (Segmentation:14-19 somites, RNA in situ)
- adora2b: (Segmentation:10-13 somites, RNA in situ) PMID:19070682
- zeb1b: (Segmentation:14-19 somites, RNA in situ)
- adarb1a: (Segmentation:5-9 somites, RNA in situ) PMID:24818983; (Segmentation:14-19 somites, RNA in situ) PMID:24818983
- raraa (retinoic acid receptor, alpha a): (Pharyngula:Prim-5, RNA in situ); (Pharyngula:Prim-25, RNA in situ); 1 more
- nhp2: (Pharyngula:Prim-5, RNA in situ); (Segmentation:20-25 somites, RNA in situ); 2 more
- bin1b: (Segmentation:14-19 somites, RNA in situ); (Segmentation:14-19 somites, RNA in situ) PMID:24549043
- cox4i1: (Segmentation:5-9 somites, RNA in situ); (Segmentation:10-13 somites, RNA in situ); 1 more
- col11a1b: (Pharyngula:Prim-5, RNA in situ) PMID:20647059; (Segmentation:26+ somites, RNA in situ) PMID:32872105; 1 more
- zic1: (Pharyngula:Prim-5, RNA in situ) PMID:15753045; (Pharyngula:Prim-5, RNA in situ); 7 more
- efnb2a: (Segmentation:14-19 somites, RNA in situ) PMID:19007914; (Segmentation:14-19 somites, RNA in situ) PMID:20034103; 15 more
- meis2b: (Segmentation:26+ somites, RNA in situ); (Segmentation:10-13 somites, RNA in situ); 5 more
- mpp7a: (Segmentation:14-19 somites, RNA in situ) PMID:10446262; (Pharyngula:Prim-5, RNA in situ) PMID:10446262
- b3glcta: (Pharyngula:Prim-5, RNA in situ) PMID:28926587; (Hatching:Long-pec, RNA in situ) PMID:28926587
- rras2: (Segmentation:5-9 somites, RNA in situ); (Segmentation:14-19 somites, RNA in situ); 5 more
- tbx6: (Pharyngula:Prim-5, RNA in situ) PMID:25725067; (Segmentation:10-13 somites, RNA in situ) PMID:19818746; 2 more
- pvalb7: (Segmentation:26+ somites, RNA in situ); (Pharyngula:Prim-5, RNA in situ); 1 more
- vars1: (Pharyngula:Prim-5, RNA in situ) PMID:30755616; (Segmentation:14-19 somites, RNA in situ) PMID:30755616
- jag2b: (Segmentation:1-4 somites, RNA in situ) PMID:35388409; (Segmentation:1-4 somites, RNA in situ) PMID:15830385; 5 more
- rsl24d1: (Pharyngula:Prim-5, RNA in situ) PMID:26420894
- slc1a3a: (Segmentation:14-19 somites, RNA in situ)
- pax7a: (Segmentation:14-19 somites, RNA in situ) PMID:17094960; (Segmentation:14-19 somites, RNA in situ) PMID:17046741; 14 more
- riox2: (Segmentation:14-19 somites, RNA in situ)
- nrip1a: (Segmentation:26+ somites, RNA in situ); (Pharyngula:Prim-5, RNA in situ); 2 more
- atad5a: (Segmentation:5-9 somites, RNA in situ); (Segmentation:1-4 somites, RNA in situ); 1 more
- pax1b: (Pharyngula:Prim-5, RNA in situ) PMID:24463529
- ubald2: (Segmentation:20-25 somites, RNA in situ); (Pharyngula:Prim-5, RNA in situ); 2 more
- fosab: (Hatching:Long-pec, RNA in situ) PMID:36077499; (Segmentation:5-9 somites, RNA in situ) PMID:36077499
- plod2: (Segmentation:10-13 somites, RNA in situ) PMID:17056240
- zgc:77225: (Segmentation:5-9 somites, RNA in situ); (Segmentation:1-4 somites, RNA in situ); 1 more
- im:7142102: (Segmentation:14-19 somites, RNA in situ)
- txnipa: (Segmentation:1-4 somites, RNA in situ); (Segmentation:10-13 somites, RNA in situ); 1 more
- dnm2a: (Segmentation:10-13 somites, RNA in situ) PMID:26842864; (Segmentation:5-9 somites, RNA in situ) PMID:26842864; 3 more
- cd34: (Pharyngula:Prim-5, RNA in situ); (Segmentation:14-19 somites, RNA in situ); 5 more
- dag1: (Segmentation:5-9 somites, RNA in situ) PMID:18459070; (Pharyngula:Prim-5, RNA in situ) PMID:12091319
- fibinb: (Segmentation:5-9 somites, RNA in situ) PMID:17196583; (Segmentation:14-19 somites, RNA in situ)
- kif7 (kinesin family member 7): (Segmentation:14-19 somites, RNA in situ) PMID:15647323
- dcaf7: (Segmentation:20-25 somites, RNA in situ) PMID:16759393; (Pharyngula:Prim-5, RNA in situ) PMID:16759393
- sox11b (SRY-box transcription factor 11b): (Segmentation:14-19 somites, RNA in situ) PMID:19007914; (Segmentation:14-19 somites, RNA in situ) PMID:10741422; 2 more
- itga9 (integrin subunit alpha 9): (Hatching:Long-pec, RNA in situ) PMID:25745057; (Segmentation:5-9 somites, RNA in situ); 6 more
- lpar1: (Segmentation:14-19 somites, RNA in situ) PMID:18606866
- nap1l4a: (Segmentation:14-19 somites, RNA in situ)
- angptl7: (Segmentation:10-13 somites, RNA in situ); (Segmentation:20-25 somites, RNA in situ); 5 more
- tmem87b: (Pharyngula:Prim-5, RNA in situ) PMID:24694933
- si:ch211-197h24.9: (Segmentation:10-13 somites, RNA in situ); (Segmentation:5-9 somites, RNA in situ); 2 more
- bmp4: (Segmentation:14-19 somites, RNA in situ) PMID:10590480
- cyc1: (Segmentation:14-19 somites, RNA in situ)
- lratd1: (Segmentation:1-4 somites, RNA in situ); (Segmentation:26+ somites, RNA in situ); 5 more
- mt-nd2: (Segmentation:14-19 somites, RNA in situ)
- socs1a: (Segmentation:14-19 somites, RNA in situ)
- pdcd11: (Segmentation:14-19 somites, RNA in situ); (Segmentation:26+ somites, RNA in situ); 2 more
- tsc22d2: (Segmentation:1-4 somites, RNA in situ); (Segmentation:20-25 somites, RNA in situ); 3 more
- hax1: (Segmentation:14-19 somites, RNA in situ)
- skp2: (Segmentation:14-19 somites, RNA in situ)
- ppat: (Segmentation:14-19 somites, RNA in situ)
- gpc5c: (Segmentation:20-25 somites, RNA in situ) PMID:24244720; (Pharyngula:Prim-5, RNA in situ) PMID:24244720
- dnm1a: (Pharyngula:Prim-5, RT-PCR) PMID:31824944; (Hatching:Long-pec, RT-PCR) PMID:31824944
- m6pr: (Pharyngula:Prim-5, RNA in situ) PMID:16411117
- rtn4a: (Pharyngula:Prim-5, immunohistochemistry) PMID:24755266; (Hatching:Long-pec, RNA in situ) PMID:24755266; 2 more
- idh2: (Pharyngula:Prim-5, RNA in situ) PMID:25778530; (Segmentation:14-19 somites, RNA in situ) PMID:24588364; 1 more
- ccdc80 (coiled-coil domain containing 80): (Segmentation:14-19 somites, RNA in situ)
- her4.5: (Segmentation:14-19 somites, RNA in situ)
- homer1b: (Pharyngula:Prim-5, RNA in situ) PMID:23936160; (Segmentation:20-25 somites, RNA in situ) PMID:23936160; 1 more
- kcnn3 (potassium calcium-activated channel subfamily N member 3): (Pharyngula:Prim-5, RNA in situ) PMID:33728688; (Segmentation:5-9 somites, RNA in situ) PMID:33728688
- mpi: (Segmentation:26+ somites, RNA in situ); (Pharyngula:Prim-5, RNA in situ); 1 more
- aars1: (Pharyngula:Prim-5, RNA in situ) PMID:34872004
- chst3a: (Segmentation:14-19 somites, RNA in situ) PMID:25793894; (Segmentation:1-4 somites, RNA in situ) PMID:25793894
- vstm4b: (Segmentation:26+ somites, RNA in situ); (Segmentation:20-25 somites, RNA in situ); 1 more
- prmt5 (protein arginine methyltransferase 5): (Segmentation:10-13 somites, RNA in situ) PMID:22016767; (Pharyngula:Prim-5, RNA in situ) PMID:22016767; 2 more
- cenpn: (Segmentation:5-9 somites, RNA in situ); (Pharyngula:Prim-5, RNA in situ); 1 more
- ywhae1: (Pharyngula:Prim-5, RNA in situ) PMID:17127101
- nap1l1 (nucleosome assembly protein 1-like 1): (Pharyngula:Prim-5, RNA in situ); (Segmentation:26+ somites, RNA in situ); 1 more
- pigp: (Segmentation:5-9 somites, RNA in situ) PMID:19465602
- thbs3a: (Segmentation:20-25 somites, RNA in situ) PMID:28701377
- serpinh1b (serpin peptidase inhibitor, clade H (heat shock protein 47), member 1b): (Pharyngula:Prim-5, RNA in situ)
- nog2: (Segmentation:10-13 somites, RNA in situ) PMID:19129173; (Segmentation:10-13 somites, RNA in situ) PMID:10491267; 3 more
- mcamb: (Segmentation:20-25 somites, RNA in situ) PMID:28589943; (Segmentation:5-9 somites, RNA in situ); 2 more
- hlx1: (Segmentation:14-19 somites, RNA in situ)
- im:7160147: (Segmentation:14-19 somites, RNA in situ)
- rmrp: (Segmentation:14-19 somites, RNA in situ) PMID:31237961; (Segmentation:5-9 somites, RNA in situ) PMID:31237961; 1 more
- mpped2: (Segmentation:10-13 somites, RNA in situ) PMID:15820136
- id:ibd5038: (Segmentation:20-25 somites, RNA in situ); (Segmentation:14-19 somites, RNA in situ)
- klhl41b: (Segmentation:14-19 somites, RNA in situ)
- hs3st1l1: (Pharyngula:Prim-5, RNA in situ) PMID:17075882
- dmxl2 (Dmx like 2): (Segmentation:10-13 somites, RNA in situ) PMID:24802872; (Pharyngula:Prim-5, RNA in situ) PMID:24802872
- aimp1a: (Segmentation:20-25 somites, RNA in situ) PMID:30532148; (Pharyngula:Prim-5, RNA in situ) PMID:34872004
- irx3b (iroquois homeobox 3b): (Segmentation:14-19 somites, RNA in situ) PMID:16217788
- hhip: (Segmentation:14-19 somites, RNA in situ) PMID:19540935; (Segmentation:5-9 somites, RNA in situ) PMID:16765934; 3 more
- slc25a55a: (Segmentation:5-9 somites, RNA in situ); (Segmentation:14-19 somites, RNA in situ); 5 more
- hspb1: (Segmentation:14-19 somites, RNA in situ); (Pharyngula:Prim-5, RNA in situ) PMID:18037593; 8 more
- enc1: (Segmentation:10-13 somites, RNA in situ) PMID:23843192
- fgfr1b: (Segmentation:5-9 somites, RNA in situ) PMID:19733072; (Segmentation:14-19 somites, RNA in situ); 1 more
- mthfr: (Pharyngula:Prim-5, RNA in situ) PMID:22480165
- idh1: (Segmentation:14-19 somites, RNA in situ); (Segmentation:14-19 somites, RNA in situ) PMID:25778530; 4 more
- tpm3: (Segmentation:20-25 somites, RNA in situ); (Hatching:Long-pec, RNA in situ); 3 more
- jam3b: (Pharyngula:Prim-5, RNA in situ) PMID:22815827; (Segmentation:20-25 somites, RNA in situ) PMID:22815827; 7 more
- sdc2: (Segmentation:14-19 somites, RNA in situ); (Pharyngula:Prim-5, RNA in situ) PMID:14592839
- foxa: (Pharyngula:Prim-5, RNA in situ) PMID:28887318
- mylk3: (Pharyngula:Prim-5, RNA in situ) PMID:23438903
- mat2aa: (Pharyngula:Prim-5, RNA in situ) PMID:22480165
- sema6d: (Segmentation:1-4 somites, RNA in situ); (Segmentation:5-9 somites, RNA in situ); 1 more
- her7: (Segmentation:5-9 somites, RNA in situ) PMID:16545363; (Segmentation:5-9 somites, RNA in situ) PMID:16136187; 10 more
- mmrn2b: (Segmentation:26+ somites, RNA in situ) PMID:18095348; (Hatching:Long-pec, RNA in situ) PMID:18095348
- naa15b: (Pharyngula:Prim-5, RNA in situ) PMID:30502388; (Segmentation:14-19 somites, RNA in situ); 1 more
- lrpprc (leucine-rich pentatricopeptide repeat containing): (Segmentation:14-19 somites, RNA in situ); (Pharyngula:Prim-5, RNA in situ); 2 more
- eif2b3: (Pharyngula:Prim-5, RNA in situ) PMID:33517449
- brf1a: (Pharyngula:Prim-5, RNA in situ); (Segmentation:20-25 somites, RNA in situ); 2 more
- rrp12: (Segmentation:14-19 somites, RNA in situ)
- hspb9l: (Pharyngula:High-pec, RNA in situ) PMID:18161059; (Pharyngula:Prim-25, RNA in situ) PMID:18161059; 3 more
- grem2b: (Pharyngula:Prim-5, RNA in situ) PMID:16921498
- rbfox2: (Segmentation:10-13 somites, RNA in situ) PMID:21925157; (Segmentation:14-19 somites, RNA in situ) PMID:21925157
- clic4: (Segmentation:1-4 somites, RNA in situ); (Segmentation:10-13 somites, RNA in situ); 5 more
- lfng: (Pharyngula:Prim-5, RNA in situ); (Segmentation:10-13 somites, RNA in situ); 1 more
- mymk: (Pharyngula:Prim-5, RNA in situ) PMID:30016436; (Segmentation:20-25 somites, RNA in situ) PMID:30315160; 2 more
- bckdk: (Segmentation:14-19 somites, RNA in situ)
- zgc:100829: (Segmentation:14-19 somites, RNA in situ)
- entpd1: (Segmentation:20-25 somites, RNA in situ); (Pharyngula:Prim-5, RNA in situ); 1 more
- nog1: (Segmentation:5-9 somites, RNA in situ) PMID:10491267; (Segmentation:14-19 somites, RNA in situ) PMID:10491267; 3 more
- atp2a2a: (Hatching:Long-pec, RNA in situ) PMID:16314582
- ndufa10: (Segmentation:14-19 somites, RNA in situ)
- nucb2a: (Segmentation:14-19 somites, RNA in situ); (Segmentation:26+ somites, RNA in situ); 2 more
- tncb: (Segmentation:14-19 somites, immunohistochemistry) PMID:16110513; (Segmentation:20-25 somites, RNA in situ) PMID:23922799
- col1a1a: (Segmentation:14-19 somites, RNA in situ)
- mir30a: (Pharyngula:Prim-5, RNA in situ) PMID:23755189; (Hatching:Long-pec, RNA in situ) PMID:24634509
- actn2b: (Segmentation:14-19 somites, RNA in situ) PMID:22767232; (Hatching:Long-pec, RNA in situ) PMID:19842183; 1 more
- lin28ab: (Segmentation:10-13 somites, RNA in situ); (Segmentation:5-9 somites, RNA in situ); 2 more
- slc20a1b: (Segmentation:14-19 somites, RNA in situ) PMID:32850778
- mef2ca: (Pharyngula:Prim-5, RNA in situ) PMID:33020460; (Pharyngula:Prim-5, RNA in situ) PMID:24844180; 8 more
- cmasa: (Segmentation:14-19 somites, RNA in situ) PMID:22351762
- lmo4b (LIM domain only 4b): (Segmentation:1-4 somites, RNA in situ); (Segmentation:10-13 somites, RNA in situ); 5 more
- erg: (Pharyngula:Prim-5, RNA in situ) PMID:16999953
- cd248b: (Segmentation:14-19 somites, RNA in situ); (Segmentation:5-9 somites, RNA in situ); 3 more
- ephb4b: (Segmentation:26+ somites, RNA in situ); (Segmentation:14-19 somites, RNA in situ); 2 more
- sgcg: (Segmentation:14-19 somites, RNA in situ)
- calm1a: (Segmentation:5-9 somites, RNA in situ); (Segmentation:14-19 somites, RNA in situ); 2 more
- fmnl1b: (Hatching:Long-pec, RNA in situ) PMID:23072729
- b3glctb: (Hatching:Long-pec, RNA in situ) PMID:28926587; (Pharyngula:Prim-5, RNA in situ) PMID:28926587
- efemp2b: (Segmentation:14-19 somites, RNA in situ); (Segmentation:20-25 somites, RNA in situ); 5 more
- dph2: (Segmentation:14-19 somites, RNA in situ)
- glula: (Pharyngula:Prim-25, RNA in situ); (Segmentation:20-25 somites, RNA in situ); 2 more
- crebbpa: (Segmentation:5-9 somites, immunohistochemistry) PMID:26260685; (Pharyngula:Prim-5, RNA in situ) PMID:26260685; 3 more
- vgll2b: (Hatching:Long-pec, RNA in situ) PMID:21741961; (Pharyngula:Prim-5, RNA in situ) PMID:21741961
- nfybb: (Pharyngula:Prim-5, RNA in situ) PMID:19442608; (Segmentation:14-19 somites, RNA in situ) PMID:19442608
- ndrg3a: (Pharyngula:Prim-5, RNA in situ) PMID:34665878
- pir: (Segmentation:10-13 somites, RNA in situ); (Segmentation:1-4 somites, RNA in situ); 2 more
- vrtn: (Segmentation:1-4 somites, RNA in situ) PMID:28928283
- cdc25b: (Segmentation:20-25 somites, RNA in situ) PMID:17969147; (Segmentation:10-13 somites, RNA in situ) PMID:17969147; 2 more
- zgc:63569: (Segmentation:14-19 somites, RNA in situ)
- lurap1l (leucine rich adaptor protein 1 like): (Segmentation:14-19 somites, RNA in situ); (Pharyngula:Prim-5, RNA in situ); 2 more
- fgf19: (Pharyngula:Prim-5, RNA in situ) PMID:16256099
- zgc:110181: (Segmentation:14-19 somites, RNA in situ)
- casq1a (calsequestrin 1a): (Pharyngula:Prim-15, RNA in situ) PMID:29636379
- ccn1l1: (Pharyngula:Prim-5, RNA in situ) PMID:20503371
- igf2r: (Pharyngula:Prim-5, RNA in situ) PMID:16411117
- hmgcs1: (Segmentation:14-19 somites, RNA in situ); (Segmentation:20-25 somites, RNA in situ); 2 more
- pomt2: (Pharyngula:Prim-5, RNA in situ) PMID:20466645
- camk2n2b (calcium/calmodulin dependent protein kinase II inhibitor 2b): (Segmentation:14-19 somites, RNA in situ)
- ddb1: (Pharyngula:Prim-5, RNA in situ) PMID:26225764
- mcama: (Segmentation:26+ somites, RNA in situ); (Pharyngula:Prim-5, RNA in situ); 5 more
- ctsk: (Pharyngula:Prim-5, RNA in situ); (Segmentation:20-25 somites, RNA in situ); 1 more
- camk2b1: (Pharyngula:Prim-5, RNA in situ) PMID:17103413
- slc25a25a: (Pharyngula:Prim-5, RNA in situ) PMID:19320994; (Hatching:Long-pec, RNA in situ) PMID:19320994; 5 more
- foxc1a: (Segmentation:5-9 somites, RNA in situ) PMID:25724646
- tcf25: (Pharyngula:Prim-5, RNA in situ); (Segmentation:20-25 somites, RNA in situ); 2 more
- uncx4.1: (Segmentation:20-25 somites, RNA in situ) PMID:31193955; (Segmentation:10-13 somites, RNA in situ) PMID:31193955; 18 more
- ap1m3: (Hatching:Long-pec, RNA in situ) PMID:24123392
- sh3bgrl: (Segmentation:5-9 somites, RNA in situ) PMID:27233781
- trim109: (Segmentation:14-19 somites, RNA in situ); (Segmentation:1-4 somites, RNA in situ); 2 more
- id:ibd2028: (Pharyngula:Prim-5, RNA in situ); (Segmentation:5-9 somites, RNA in situ); 1 more
- tgfbr1b: (Pharyngula:Prim-5, RNA in situ) PMID:17911384
- myl4: (Segmentation:14-19 somites, RNA in situ)
- atp1b1a: (Pharyngula:Prim-5, RNA in situ); (Segmentation:14-19 somites, RNA in situ); 2 more
- vwa2: (Segmentation:14-19 somites, RNA in situ) PMID:19861176; (Pharyngula:Prim-5, RNA in situ) PMID:19861176
- ppp1r14bb: (Pharyngula:Prim-5, RNA in situ); (Segmentation:20-25 somites, RNA in situ); 2 more
- htra1a: (Hatching:Long-pec, RNA in situ) PMID:22949504; (Pharyngula:Prim-5, RNA in situ) PMID:22949504
- mespaa: (Segmentation:5-9 somites, RNA in situ) PMID:18261720; (Segmentation:5-9 somites, RNA in situ) PMID:25205658; 11 more
- dact3a (dishevelled binding antagonist of beta catenin 3a): (Segmentation:5-9 somites, RNA in situ) PMID:25266145; (Segmentation:14-19 somites, RNA in situ) PMID:25266145
- spon1b: (Segmentation:20-25 somites, RNA in situ); (Pharyngula:Prim-5, RNA in situ); 2 more
- ptprk: (Segmentation:1-4 somites, RNA in situ); (Segmentation:10-13 somites, RNA in situ); 2 more
- hprt1: (Pharyngula:Prim-5, RNA in situ); (Segmentation:20-25 somites, RNA in situ)
- atp5mc1: (Segmentation:14-19 somites, RNA in situ)
- ptpn9b: (Pharyngula:Prim-5, RNA in situ) PMID:24727614; (Pharyngula:Prim-25, RNA in situ) PMID:24727614; 1 more
- tnni2b.2: (Segmentation:14-19 somites, RNA in situ)
- cgnb: (Pharyngula:Prim-5, RNA in situ); (Segmentation:20-25 somites, RNA in situ); 2 more
- ip6k2a (inositol hexakisphosphate kinase 2a): (Segmentation:10-13 somites, RNA in situ) PMID:20980661; (Segmentation:1-4 somites, RNA in situ) PMID:20980661; 1 more
- pdcd10b: (Hatching:Long-pec, RNA in situ) PMID:20592472
- vash2: (Segmentation:14-19 somites, RNA in situ)
- flot1b: (Segmentation:5-9 somites, RNA in situ) PMID:15690489; (Segmentation:10-13 somites, RNA in situ) PMID:15690489; 1 more
- pnrc2: (Segmentation:10-13 somites, RNA in situ) PMID:28648842; (Segmentation:14-19 somites, RNA in situ) PMID:28648842
- si:ch211-204c21.1: (Segmentation:14-19 somites, RNA in situ); (Pharyngula:Prim-5, RNA in situ); 2 more
- dtl (denticleless E3 ubiquitin protein ligase adapter): (Segmentation:26+ somites, RNA in situ); (Segmentation:20-25 somites, RNA in situ); 1 more
- pgp: (Segmentation:14-19 somites, RNA in situ); (Segmentation:1-4 somites, RNA in situ) PMID:19874812; 3 more
- prdm4: (Segmentation:26+ somites, RNA in situ) PMID:18231586; (Hatching:Long-pec, RNA in situ) PMID:18231586
- pdgfrl: (Segmentation:20-25 somites, RNA in situ); (Pharyngula:Prim-5, RNA in situ); 2 more
- lgmn: (Segmentation:26+ somites, RNA in situ); (Pharyngula:Prim-5, RNA in situ); 2 more
- nat16: (Pharyngula:Prim-5, RNA in situ); (Segmentation:14-19 somites, RNA in situ)
- b3gnt7: (Segmentation:14-19 somites, RNA in situ)
- hoxb7a: (Segmentation:10-13 somites, RNA in situ) PMID:16457800
- hspa8b: (Segmentation:20-25 somites, RNA in situ) PMID:30532148
- hsp90aa1.2: (Pharyngula:Prim-5, RNA in situ) PMID:18182494; (Pharyngula:Prim-5, RNA in situ) PMID:17586488; 4 more
- cpa4: (Pharyngula:Prim-5, RNA in situ)
- efnb3b: (Segmentation:14-19 somites, RNA in situ); (Segmentation:14-19 somites, RNA in situ) PMID:17065323; 4 more
- pax2a: (Segmentation:5-9 somites, RNA in situ) PMID:22949504; (Segmentation:1-4 somites, RNA in situ) PMID:19874812
- etfa: (Segmentation:14-19 somites, RNA in situ)
- arhgap1 (Rho GTPase activating protein 1): (Pharyngula:Prim-25, RNA in situ)
- bnip3lb: (Hatching:Long-pec, RT-PCR) PMID:31824944; (Pharyngula:Prim-5, RT-PCR) PMID:31824944
- suclg1: (Segmentation:14-19 somites, RNA in situ)
- tomm20a (translocase of outer mitochondrial membrane 20): (Segmentation:14-19 somites, RNA in situ)
- eif3ha: (Pharyngula:Prim-5, RNA in situ) PMID:20503360; (Pharyngula:Prim-15, RNA in situ) PMID:20503360
- hspe1: (Segmentation:14-19 somites, RNA in situ)
- znf503: (Segmentation:14-19 somites, RNA in situ)
- trdn: (Segmentation:10-13 somites, RNA in situ) PMID:34575879
- spns2: (Segmentation:14-19 somites, RNA in situ) PMID:19074308; (Pharyngula:Prim-5, RNA in situ) PMID:19062281
- id:ibd3370: (Segmentation:5-9 somites, RNA in situ)
- naca: (Pharyngula:Prim-5, RNA in situ) PMID:26411530; (Pharyngula:Prim-15, RNA in situ) PMID:26411530; 1 more
- xirp2a: (Pharyngula:Prim-25, RNA in situ) PMID:29879477; (Hatching:Long-pec, immunohistochemistry) PMID:22355335; 4 more
- fgf18a: (Segmentation:14-19 somites, RNA in situ) PMID:19562753
- actc1a: (Pharyngula:Prim-5, RNA in situ) PMID:22751927; (Pharyngula:Prim-15, RNA in situ) PMID:22751927; 2 more
- spry1: (Segmentation:20-25 somites, RNA in situ) PMID:18729221; (Pharyngula:Prim-5, RNA in situ) PMID:18729221; 5 more
- znf703: (Pharyngula:Prim-5, RNA in situ); (Segmentation:10-13 somites, RNA in situ); 7 more
- klf8: (Segmentation:10-13 somites, RNA in situ) PMID:25528982
- neo1a: (Segmentation:20-25 somites, RNA in situ) PMID:15081375; (Segmentation:26+ somites, RNA in situ) PMID:12351191
- dact2: (Segmentation:10-13 somites, RNA in situ) PMID:15539487
- actn3a: (Segmentation:5-9 somites, RNA in situ) PMID:22767232; (Pharyngula:Prim-5, RNA in situ) PMID:19842183; 6 more
- her4.2: (Segmentation:14-19 somites, RNA in situ)
- nrg2a (neuregulin 2a): (Pharyngula:Prim-5, RNA in situ) PMID:18599505
- mylpfa: (Segmentation:26+ somites, RNA in situ) PMID:16120642; (Segmentation:14-19 somites, RNA in situ) PMID:17699609; 15 more
- wnt11f2: (Segmentation:20-25 somites, RNA in situ); (Segmentation:5-9 somites, RNA in situ); 7 more
- dnmt3bb.2: (Hatching:Long-pec, RNA in situ) PMID:19946145; (Pharyngula:Prim-5, RNA in situ) PMID:19946145
- dcun1d2a: (Segmentation:14-19 somites, RNA in situ)
- id:ibd5045: (Segmentation:10-13 somites, RNA in situ)
- rgcc: (Segmentation:14-19 somites, RNA in situ); (Segmentation:1-4 somites, RNA in situ); 2 more
- zgc:92429: (Segmentation:10-13 somites, RNA in situ); (Pharyngula:Prim-5, RNA in situ)
- zgc:101715: (Pharyngula:Prim-5, RNA in situ) PMID:33425903
- aurka: (Pharyngula:Prim-5, RNA in situ) PMID:23351126; (Segmentation:14-19 somites, RNA in situ) PMID:23351126; 1 more
- smad9: (Segmentation:14-19 somites, RNA in situ); (Segmentation:20-25 somites, RNA in situ); 2 more
- mybphb: (Segmentation:14-19 somites, RNA in situ) PMID:30532148; (Segmentation:14-19 somites, RNA in situ)
- capza1b: (Segmentation:14-19 somites, RNA in situ)
- nexn: (Segmentation:14-19 somites, RNA in situ); (Pharyngula:Prim-5, RNA in situ) PMID:19325702
- smyhc1l: (Segmentation:10-13 somites, RNA in situ) PMID:12761854; (Segmentation:14-19 somites, RNA in situ) PMID:12761854; 6 more
- ubr3: (Pharyngula:Prim-5, RNA in situ) PMID:27195754
- smad3b (SMAD family member 3b): (Pharyngula:Prim-5, RNA in situ) PMID:12112463
- matn4: (Segmentation:14-19 somites, RNA in situ)
- meis1b: (Segmentation:14-19 somites, RNA in situ)
- nr2f1a: (Segmentation:14-19 somites, RNA in situ) PMID:22836912; (Segmentation:10-13 somites, RNA in situ) PMID:22836912; 4 more
- gnl2: (Segmentation:14-19 somites, RNA in situ)
- id:ibd5084: (Segmentation:10-13 somites, RNA in situ); (Segmentation:14-19 somites, RNA in situ); 1 more
- pno1: (Segmentation:14-19 somites, RNA in situ)
- metap2a: (Pharyngula:Prim-5, RNA in situ) PMID:16984890
- ttn.2: (Segmentation:20-25 somites, RNA in situ); (Segmentation:5-9 somites, RNA in situ) PMID:26473617; 11 more
- surf6: (Segmentation:14-19 somites, RNA in situ)
- camk2b2: (Pharyngula:Prim-5, RNA in situ) PMID:19345202; (Pharyngula:Prim-25, RNA in situ) PMID:19345202
- septin12: (Hatching:Long-pec, RNA in situ) PMID:39672481; (Pharyngula:Prim-5, RNA in situ) PMID:39672481
- myhz1.3: (Hatching:Pec-fin, RNA in situ) PMID:24523292; (Larval:Protruding-mouth, RNA in situ) PMID:24523292
- meis3: (Segmentation:20-25 somites, RNA in situ) PMID:11684652; (Segmentation:5-9 somites, RNA in situ); 2 more
- rrm2: (Pharyngula:Prim-5, RNA in situ); (Segmentation:14-19 somites, RNA in situ); 2 more
- oxa1l: (Segmentation:14-19 somites, RNA in situ)
- twist2: (Segmentation:14-19 somites, RNA in situ) PMID:10885753
- xpo4: (Segmentation:14-19 somites, RNA in situ)
- smyhc1: (Segmentation:10-13 somites, RNA in situ) PMID:31160420; (Segmentation:10-13 somites, RNA in situ) PMID:24613615; 26 more
- pax7b: (Segmentation:14-19 somites, RNA in situ) PMID:18417109; (Segmentation:5-9 somites, RNA in situ) PMID:18417109
- flot2a: (Segmentation:10-13 somites, RNA in situ) PMID:15690489; (Pharyngula:Prim-15, RNA in situ) PMID:15690489; 3 more
- st8sia3: (Segmentation:14-19 somites, RNA in situ) PMID:18265011; (Pharyngula:Prim-5, RNA in situ) PMID:18265011; 1 more
- hspb7: (Pharyngula:Prim-25, RNA in situ) PMID:18161059; (Pharyngula:High-pec, RNA in situ) PMID:18161059; 5 more
- lmo4la (LIM domain only 4-like a): (Segmentation:1-4 somites, RNA in situ); (Segmentation:1-4 somites, RNA in situ) PMID:14516683; 5 more
- hspa8: (Pharyngula:Prim-5, RNA in situ)
- cavin4a: (Hatching:Long-pec, RNA in situ) PMID:27294373
- ccnd1 (cyclin D1): (Segmentation:5-9 somites, RNA in situ); (Segmentation:1-4 somites, RNA in situ); 2 more
- mxra8a: (Segmentation:20-25 somites, RNA in situ); (Segmentation:26+ somites, RNA in situ); 1 more
- col1a2: (Segmentation:14-19 somites, RNA in situ)
- jph2: (Segmentation:14-19 somites, RNA in situ); (Segmentation:26+ somites, RNA in situ); 2 more
- gpia: (Pharyngula:Prim-25, RNA in situ); (Hatching:Long-pec, RNA in situ); 1 more
- zmat1: (Segmentation:1-4 somites, RNA in situ); (Segmentation:10-13 somites, RNA in situ); 2 more
- smyd2b: (Segmentation:26+ somites, RNA in situ) PMID:18231586; (Hatching:Long-pec, RNA in situ) PMID:18231586; 1 more
- cdh2: (Segmentation:14-19 somites, RNA in situ) PMID:18045497; (Segmentation:1-4 somites, RNA in situ) PMID:18045497; 2 more
- ece1: (Pharyngula:Prim-5, RNA in situ) PMID:28109039; (Pharyngula:Prim-25, RNA in situ) PMID:28109039
- dlc: (Segmentation:10-13 somites, RNA in situ) PMID:25119047; (Segmentation:10-13 somites, RNA in situ) PMID:16125692; 43 more
- prkcda: (Pharyngula:Prim-5, RNA in situ); (Segmentation:26+ somites, RNA in situ); 2 more

Identifier: ZFA:0000155
Parent terms: is a anatomical entity; is a portion of tissue; part of trunk
Child terms with annotated genes: somite 1 (17); somite 5 (11); somite 20 (2); somite 11 (6); somite 14 (5); somite 17 (2); somite 2 (17); somite 3 (20); somite 7 (5); somite 12 (5); somite 15 (2); somite 18 (2); somite 21 (2); somite 4 (13); somite 8 (3); somite 10 (4); somite 13 (4); somite 16 (2); somite 19 (2); somite 22 (2); somite 6 (6); somite 9 (3); muscle pioneer (53); migratory slow muscle precursor cell (10); somite border (57)
